# OCINAPLON

Organism: Homo sapiens
Source: Probes & Drugs

Targets (5):
- GABRA1 (gamma-aminobutyric acid type A receptor subunit alpha1): allosteric modulator
- GABRA2 (gamma-aminobutyric acid type A receptor subunit alpha2): partial agonist
- GABRA3 (gamma-aminobutyric acid type A receptor subunit alpha3): partial agonist
- GABRA5 (gamma-aminobutyric acid type A receptor subunit alpha5): partial agonist
- GABRG3 (gamma-aminobutyric acid type A receptor subunit gamma3): modulator
